# hsa04260 Cardiac muscle contraction

Organism: Homo sapiens
Source: miEAA, miRWalk Pathways mature

microRNAs (80):
- hsa-miR-130b-3p
- hsa-miR-148a-3p
- hsa-miR-18a-3p
- hsa-miR-324-3p
- hsa-miR-103a-3p
- hsa-miR-155-5p
- hsa-miR-193b-3p
- hsa-let-7c-5p
- hsa-miR-18b-5p
- hsa-miR-145-5p
- hsa-miR-93-5p
- hsa-miR-1296-5p
- hsa-miR-423-3p
- hsa-miR-548b-3p
- hsa-miR-34a-5p
- hsa-miR-31-5p
- hsa-miR-21-5p
- hsa-miR-26b-5p
- hsa-miR-615-3p
- hsa-miR-125b-5p
- hsa-miR-148b-3p
- hsa-miR-7-5p
- hsa-miR-484
- hsa-miR-340-5p
- hsa-miR-215-5p
- hsa-miR-25-3p
- hsa-miR-26a-5p
- hsa-miR-335-5p
- hsa-miR-10a-5p
- hsa-miR-183-5p
- hsa-miR-1226-3p
- hsa-miR-125a-5p
- hsa-miR-122-5p
- hsa-let-7d-5p
- hsa-let-7a-5p
- hsa-miR-192-5p
- hsa-miR-130b-5p
- hsa-miR-30a-5p
- hsa-miR-320a-3p
- hsa-miR-196a-5p
- hsa-miR-324-5p
- hsa-miR-221-3p
- hsa-miR-18a-5p
- hsa-miR-132-3p
- hsa-let-7f-5p
- hsa-miR-940
- hsa-miR-1-3p
- hsa-miR-30d-5p
- hsa-miR-128-3p
- hsa-miR-17-5p
- hsa-miR-133a-3p
- hsa-miR-652-3p
- hsa-miR-339-5p
- hsa-miR-196b-5p
- hsa-miR-23b-3p
- hsa-miR-92a-3p
- hsa-miR-100-5p
- hsa-miR-320b
- hsa-miR-124-3p
- hsa-miR-877-3p
- hsa-miR-92b-5p
- hsa-miR-99a-5p
- hsa-let-7b-5p
- hsa-miR-93-3p
- hsa-miR-760
- hsa-miR-15b-5p
- hsa-miR-106b-3p
- hsa-miR-31-3p
- hsa-miR-30c-5p
- hsa-miR-106b-5p
- hsa-miR-186-5p
- hsa-miR-20a-5p
- hsa-miR-28-5p
- hsa-miR-375-3p
- hsa-miR-331-3p
- hsa-miR-421
- hsa-miR-16-5p
- hsa-miR-671-5p
- hsa-miR-142-3p
- hsa-miR-197-3p
